GO term: spindle organization
Species: Candida parapsilosis CDC317
Database: Gene Ontology annotations
Description: A process that is carried out at the cellular level which results in the assembly, arrangement of constituent parts, or disassembly of the spindle, the array of microtubules and associated molecules that forms between opposite poles of a eukaryotic cell during DNA segregation and serves to move the duplicated chromosomes apart.
Identifier: GO:0007051
Synonyms: spindle organisation
Parent terms: is a microtubule cytoskeleton organization; is a cell cycle process
Child terms with annotated genes: meiotic spindle organization (3); mitotic spindle organization (8); microtubule anchoring at spindle pole body (1); spindle assembly (7); spindle elongation (3)
Aspect: biological process
Evidence codes: IEA electronic annotation

Genes annotated directly (1):
- CPAR2_201100 (uncharacterized protein): acts upstream of or within, IEA

Further genes annotated to more specific terms (9):
- AFL1 (inositol polyphosphate kinase)
- CMD1 (calmodulin)
- CPAR2_202320 (centrin)
- CPAR2_204760 (uncharacterized protein)
- CPAR2_805780 (uncharacterized protein)
- NUF2 (kinetochore-associated Ndc80 complex subunit)
- TUB1 (alpha-tubulin)
- TUB4 (gamma-tubulin)
- YPT31 (Rab family GTPase)
